Organism: Homo sapiens
Source: Harmonizome dataset GO Biological Process Annotations 2025
Set type: biological process
Association: gene-biological process associations from curated gene annotations
Measurement: association by literature curation

Genes (32):
- ALMS1 (ALMS1 centrosome and basal body associated protein)
- C10orf90 (chromosome 10 open reading frame 90)
- CCNF (cyclin F)
- CENATAC (centrosomal AT-AC splicing factor)
- CEP120 (centrosomal protein 120)
- CEP131 (centrosomal protein 131)
- CEP295 (centrosomal protein 295)
- CEP295NL (CEP295 N-terminal like)
- CEP76 (centrosomal protein 76)
- CHMP1A (charged multivesicular body protein 1A)
- CHMP1B (charged multivesicular body protein 1B)
- CHMP2A (charged multivesicular body protein 2A)
- CHMP2B (charged multivesicular body protein 2B)
- CHMP4B (charged multivesicular body protein 4B)
- CHMP4C (charged multivesicular body protein 4C)
- CHMP5 (charged multivesicular body protein 5)
- CPAP (centrosome assembly and centriole elongation protein)
- FBXW5 (F-box and WD repeat domain containing 5)
- GEN1 (GEN1 structure-specific endonuclease)
- NAT10 (N-acetyltransferase 10)
- NPM1 (nucleophosmin 1)
- PDCD6IP (programmed cell death 6 interacting protein)
- PKHD1 (PKHD1 ciliary IPT domain containing fibrocystin/polyductin)
- PLK2 (polo like kinase 2)
- RAB6C (RAB6C, member RAS oncogene family)
- RNF103-CHMP3 (RNF103-CHMP3 readthrough)
- SIRT1 (sirtuin 1)
- SPICE1 (spindle and centriole associated protein 1)
- STIL (STIL centriolar assembly protein)
- TMEM67 (transmembrane protein 67)
- VPS4B (vacuolar protein sorting 4 homolog B)
- XRCC3 (X-ray repair cross complementing 3)

Gene list: regulation of centrosome duplication
Any process that modulates the frequency, rate or extent of centrosome duplication. Centrosome duplication is the replication of a centrosome, a structure comprised of a pair of centrioles and peri-centriolar material from which a microtubule spindle apparatus is organized. (Gene Ontology, GO_0010824)
Link: http://amigo.geneontology.org/amigo/term/GO:0010824
